# ATPase complex

Organism: Sus scrofa
Source: Gene Ontology annotations
Aspect: cellular component
Evidence codes: IBA biological aspect of ancestor; IEA electronic annotation

A protein complex which is capable of ATPase activity.

Genes annotated directly (2):
- NSFL1C (NSFL1 cofactor): part of, IBA
- UBXN2B (UBX domain protein 2B): part of, IBA; IEA

Genes annotated directly: part of, IEA (12):
PLAA, AFG2A, PEX6, MYOD1, VCP, AMFR, BPTF, RBBP7, UBXN6, AFG2B, PEX1, CINP

Further genes annotated to more specific terms (107):
- ATP6V0B (ATPase H+ transporting V0 subunit b)
- ATP6V0A4 (ATPase H+ transporting V0 subunit a4)
- DEK (DEK proto-oncogene)
- ATP6V1E2 (ATPase H+ transporting V1 subunit E2)
- LUZP1 (leucine zipper protein 1)
- GATAD2A (GATA zinc finger domain containing 2A)
- RBBP4 (RB binding protein 4, chromatin remodeling factor)
- VMA22 (vacuolar ATPase assembly factor VMA22)
- HDAC2 (histone deacetylase 2)
- CHD5 (chromodomain helicase DNA binding protein 5)
- SMARCD1 (SWI/SNF related, matrix associated, actin dependent regulator of chromatin, subfamily d, member 1)
- ATP6V0A2 (ATPase H+ transporting V0 subunit a2)
- MBD2 (methyl-CpG binding domain protein 2)
- ING3 (inhibitor of growth family member 3)
- CDK2AP2 (cyclin dependent kinase 2 associated protein 2)
- ATP6V1B1 (ATPase H+ transporting V1 subunit B1)
- ARID1A (AT-rich interaction domain 1A)
- SMARCD2 (SWI/SNF related, matrix associated, actin dependent regulator of chromatin, subfamily d, member 2)
- ATP6V1A (ATPase H+ transporting V1 subunit A)
- PHF10 (PHD finger protein 10)
- SS18 (SS18 subunit of BAF chromatin remodeling complex)
- A0A8D1A1R6
- INO80B (INO80 complex subunit B)
- SMARCC2 (SWI/SNF related, matrix associated, actin dependent regulator of chromatin subfamily c member 2)
- SMARCA1 (SWI/SNF related, matrix associated, actin dependent regulator of chromatin, subfamily a, member 1)
- ZNHIT1 (zinc finger HIT-type containing 1)
- HMGXB4 (HMG-box containing 4)
- ATP6V0D2 (ATPase H+ transporting V0 subunit d2)
- ACTR5 (actin related protein 5)
- MTA2 (metastasis associated 1 family member 2)
- BCL11A (BCL11 transcription factor A)
- TCIRG1 (T cell immune regulator 1, ATPase H+ transporting V0 subunit a3)
- EP400 (E1A binding protein p400)
- VPS72 (vacuolar protein sorting 72 homolog)
- BRD9 (bromodomain containing 9)
- A0A287A846
- INO80 (INO80 complex ATPase subunit)
- ATP6V1G1 (ATPase H+ transporting V1 subunit G1)
- ATP6V0D1 (ATPase H+ transporting V0 subunit d1)
- BRD8 (bromodomain containing 8)
- MYBBP1A (MYB binding protein 1a)
- NFRKB (nuclear factor related to kappaB binding protein)
- BAZ1B (bromodomain adjacent to zinc finger domain 1B)
- SMARCA5 (SWI/SNF related, matrix associated, actin dependent regulator of chromatin, subfamily a, member 5)
- BACC1 (BPTF associated chromatin complex component 1)
- MTA3 (metastasis associated 1 family member 3)
- SMARCB1 (SWI/SNF related, matrix associated, actin dependent regulator of chromatin, subfamily b, member 1)
- ACTR6 (actin related protein 6)
- HDAC1 (histone deacetylase 1)
- CHRAC1 (chromatin accessibility complex subunit 1)
- ATP6V1G2 (ATPase H+ transporting V1 subunit G2)
- A0A287BA99
- RSF1 (remodeling and spacing factor 1)
- GATAD2B (GATA zinc finger domain containing 2B)
- ARID1B (AT-rich interaction domain 1B)
- CFDP1 (craniofacial development protein 1)
- ATP6V0E1 (ATPase H+ transporting V0 subunit e1)
- INO80C (INO80 complex subunit C)
- SMARCC1 (SWI/SNF related, matrix associated, actin dependent regulator of chromatin subfamily c member 1)
- INO80D (INO80 complex subunit D)
- ATP6V1G3 (ATPase H+ transporting V1 subunit G3)
- ATP6AP1L (ATPase H+ transporting accessory protein 1 like)
- VMA12 (vacuolar ATPase assembly factor VMA12)
- CECR2 (CECR2 histone acetyl-lysine reader)
- ATP6V0C (ATPase H+ transporting V0 subunit c)
- A0A4X1TX98
- PBRM1 (polybromo 1)
- SMARCE1 (SWI/SNF related, matrix associated, actin dependent regulator of chromatin, subfamily e, member 1)
- TFPT (TCF3 fusion partner)
- SRCAP (Snf2 related CREBBP activator protein)
- ATP6V0E2 (ATPase H+ transporting V0 subunit e2)
- ATP6V1F (ATPase H+ transporting V1 subunit F)
- ATP6V1D (ATPase H+ transporting V1 subunit D)
- INO80E (INO80 complex subunit E)
- ACTL6A (actin like 6A)
- POLE3 (DNA polymerase epsilon 3, accessory subunit)
- SPAAR (small regulatory polypeptide of amino acid response)
- KAT5 (lysine acetyltransferase 5)
- MBD3 (methyl-CpG binding domain protein 3)
- CDK2AP1 (cyclin dependent kinase 2 associated protein 1)
- ATP6V1C2 (ATPase H+ transporting V1 subunit C2)
- A0A5G2QGM6
- DMAP1 (DNA methyltransferase 1 associated protein 1)
- BICRA (BRD4 interacting chromatin remodeling complex associated protein)
- DDX21 (DExD-box helicase 21)
- MCRS1 (microspherule protein 1)
- BCL7A (BAF chromatin remodeling complex subunit BCL7A)
- RUVBL2 (RuvB like AAA ATPase 2)
- CHD3 (chromodomain helicase DNA binding protein 3)
- ANP32E (acidic nuclear phosphoprotein 32 family member E)
- SMARCA4 (SWI/SNF related, matrix associated, actin dependent regulator of chromatin, subfamily a, member 4)
- ATP6V1B2 (ATPase H+ transporting V1 subunit B2)
- MTA1 (metastasis associated 1)
- BCL7C (BAF chromatin remodeling complex subunit BCL7C)
- SMARCD3 (SWI/SNF related, matrix associated, actin dependent regulator of chromatin, subfamily d, member 3)
- ARID2 (AT-rich interaction domain 2)
- BCL11B (BCL11 transcription factor B)
- ATP6V0A1 (ATPase H+ transporting V0 subunit a1)
- ATP6V1H (ATPase H+ transporting V1 subunit H)
- ATP6V1C1 (ATPase H+ transporting V1 subunit C1)
- BCL7B (BAF chromatin remodeling complex subunit BCL7B)
- CHD4 (chromodomain helicase DNA binding protein 4)
- RNASEK (ribonuclease K)
- SS18L1 (SS18L1 subunit of BAF chromatin remodeling complex)
- RUVBL1 (RuvB like AAA ATPase 1)
- UCHL5 (ubiquitin C-terminal hydrolase L5)
- ATP6AP2 (ATPase H+ transporting accessory protein 2)

Identifier: GO:1904949
Parent terms: is a catalytic complex
Child terms with annotated genes: proton-transporting V-type ATPase complex (32); SWI/SNF superfamily-type complex (77)
